negative regulation of aldosterone biosynthetic process
Mus musculus, Gene Ontology annotations

Any process that stops, prevents, or reduces the frequency, rate or extent of the chemical reactions and pathways resulting in the formation of aldosterone.

Identifier: GO:0032348
Synonyms: down regulation of aldosterone biosynthetic process; down-regulation of aldosterone biosynthetic process; downregulation of aldosterone biosynthetic process
Parent terms: is a regulation of aldosterone biosynthetic process; is a negative regulation of steroid hormone biosynthetic process; is a negative regulation of alcohol biosynthetic process
Regulates: negatively regulates aldosterone biosynthetic process
Aspect: biological process
Evidence codes: IEA electronic annotation; ISO sequence orthology; ISS sequence or structural similarity

Genes annotated directly (4):
- Bmp2 (bone morphogenetic protein 2): involved in, IEA; ISO
- Rest (RE1-silencing transcription factor): involved in, ISS; ISO; IEA
- Bmp5 (bone morphogenetic protein 5): involved in, IEA; ISO
- Dkk3 (dickkopf WNT signaling pathway inhibitor 3): involved in, IEA; ISO
